Organism: Candida albicans SC5314
Source: Gene Ontology annotations
Aspect: molecular function
Evidence codes: IBA biological aspect of ancestor

Genes annotated directly (1):
- CAALFM_C114330WA: enables, IBA

GO term: tRNA-uridine 2-sulfurtransferase activity
Catalysis of the reaction: AH2 + ATP + S-sulfanyl-L-cysteinyl-[protein] + uridine(34) in tRNA = 2-thiouridine(34) in tRNA + A + AMP + diphosphate + H+ + L-cysteinyl-[protein].
Identifier: GO:0103016
Parent terms: is a sulfurtransferase activity; is a catalytic activity, acting on a tRNA
